Organism: Homo sapiens
Source: Harmonizome dataset Pathway Commons Protein-Protein Interactions
Set type: interacting protein
Association: protein-protein associations from low-throughput or high-throughput protein-protein interaction data
Measurement: association by data aggregation

Genes (692):
WASHC2A, CDK4, BLOC1S6, PTPN6, GOLPH3L, GBF1, GNB1, PKN2, LAMTOR3, FNBP1L, DIDO1, ANXA9, SNAP23, TLN2, LRCH4, DOCK1, ARL5A, PLIN3, SNF8, RAB5C, LSG1, PTK2, CISD2, WDFY1, ATR,
XPOT, SDF4, USO1, SCARB2, CALR, RAB43, COG3, VPS33A, RPS6KA5, PDCD4, MARK2, BAZ1A, EXOC8, ADRM1, SFT2D3, NF2, CHMP1A, ARL8B, TAP2, TMED1, EIF2D, SH2D3A, PITPNB, ARL2, ARHGEF10L,
RUFY1, BCAP29, IRF9, PCTP, WASHC5, STK38, VPS16, STOML2, DYNLL1, DGKQ, HCFC1, URGCP, ZFYVE1, PDZD8, EGFR, MAP2K2, PTK2B, SNX12, VPS18, VAV2, ANXA11, EXPH5, STARD5, RRAS2, RHOG,
RAB5A, ATM, HAX1, SYNE2, SNX15, SNPH, GNAQ, RHOF, SNX9, IPCEF1, CHMP2A, ARAP3, SFT2D2, RAB17, DNM2, LEMD3, ATP6V1A, ABI1, SPC25, ADAM10, BNIP1, ROCK1, SCAMP4, RAN, TRIM24,
BCCIP, PLEK2, COG5, ATP6V1D, DYNC1LI2, RAB11B, RIN1, TAF1, SKP1, GM2A, DOP1B, PACSIN2, LAMP2, APPL2, AIDA, CCDC50, MAPK14, SWAP70, PLA2G4A, VASP, CLN5, ANXA1, EPB41L5, DNM1L, CLTC,
ARHGAP1, ASAH1, KIF2A, APP, TRAPPC5, FIG4, OSBPL10, AP1S1, EXOC7, FLOT1, EPHA2, YIF1A, WLS, IQGAP1, GOLIM4, CDC5L, RALB, ANKFY1, SIGMAR1, AP3S1, PPP1R7, ATP6V1H, ELMO3, TBC1D15, CPNE1,
LMO7, NUP50, ERLIN1, ARAP1, GOLT1B, RAC1, ARCN1, CSNK1D, PPP4R3A, DYNC1LI1, USP8, CDC42, CANX, RAB3GAP1, PSEN1, ATP6V1B2, KNTC1, VTA1, MYH9, CNPY3, EXOC5, STARD10, STAT5B, ANKRD11, PRKAR2A,
RACGAP1, SNX7, SGK3, STAG1, SNTB2, PGAM5, NAPA, DNMBP, SYK, RABAC1, RANBP1, BIN1, RIC8A, VPS25, FMO1, AP1G1, MAPK8IP3, EHD4, VAPA, MAP2K4, ZW10, AKT1S1, RANGAP1, RAB5B, SEPTIN14,
TTC19, DCTN3, GOLGA7, VAMP8, ANXA4, STAMBPL1, HGS, GIGYF2, IST1, COPZ1, CASK, PITPNA, USP9X, MAPK3, MCM2, PMF1, ITPK1, VPS52, STAT3, ILK, GRB2, PDCD6, CHMP5, PRKAB1, CCND1,
GNAS, PDCD6IP, VAMP7, ERGIC3, MAPK7, CDC42BPG, FRMPD3, XPO4, SASH3, TRRAP, DOCK5, RINT1, CAB39, ACSF2, GRTP1, CLCN7, DYNC1H1, MAPKAPK3, PLA2G4B, RIMS1, SEPTIN11, VAPB, DYNLRB1, NCSTN, UHRF1,
SMAD4, PLEC, STAT6, EXOC2, SNX27, PHLDA2, BLOC1S4, SMC3, EIF2B5, NSMCE3, ERGIC2, UCHL3, VPS28, EPB41L2, MYO7B, TMED10, SMC2, TRAPPC3, CNN2, GBA1, AP2A1, EIF2B2, COPB1, PRKCD, SHB,
ERBIN, TRAPPC4, BLOC1S5, TP53BP2, CUX1, RAPGEF4, SH3GL2, SPECC1L, PRKDC, PRKAA1, ATP6V1E1, VPS45, OSBP, REPS1, TAP1, SCAMP1, MTOR, ULK3, RTN3, LYN, RAB19, MAP2K3, MAP1S, SAR1A, STX7,
STX4, RHOT2, KIF4A, PLEKHA7, TTI1, VPS37B, SHD, CHEK1, PLEKHF2, RHOT1, RAP1GDS1, GNAI3, UNC93B1, EXOC4, CPLX1, BAIAP2, WASL, PDS5A, ERBB3, SCFD2, SMC4, RSF1, SNX6, MAPK8, NAPG,
ASPSCR1, WASH2P, VPS39, CSNK1A1, RSU1, OSBPL3, SEC22B, AP2B1, ARHGAP8, VPS51, VPS11, HNF4A, PHLDA3, SLC30A9, CLASP2, ACTN4, TUBGCP2, KIF20B, YKT6, VRK1, PICK1, CENPV, TELO2, MAD2L1, CFL1,
CPNE3, TEC, CDK5, PLEKHH1, LANCL1, ECSIT, SNX4, TBC1D4, KIFC1, SEPTIN10, PIN1, NAAA, ACAP2, ATG5, ARFRP1, USE1, PRAF2, RAB33B, MOSPD2, KIF5B, MVB12A, TOM1, SCAMP2, ARHGEF26, TAOK1,
FLII, ANXA6, GRIPAP1, MON2, KLC2, NCAPG, WASF2, TAOK3, RBX1, PLEKHA2, NKIRAS2, ARHGAP17, RABL3, GTPBP1, XPO7, RPS6KA3, WASHC4, ERGIC1, ARHGEF1, PPP2R2A, GALC, CDIPT, PPP1CA, RMND1, PLEKHA1,
MAPK1, UBC, ZFPL1, PLEKHG3, RACK1, FGD3, NIBAN2, OSBPL8, RRAS, RAB35, KLC4, RHOA, RANBP17, TNK1, NF1, TLN1, GDI2, LRBA, AP3D1, RAB1B, ANXA2, ARAF, RAB13, HIP1R, STX12,
TPX2, EPHB2, NEU1, FLNB, ZWINT, KIF11, ATP6V1G1, RAB21, SH3BP1, RAB6A, DIAPH1, STK39, SACM1L, CLTA, PITPNM1, RAB9A, STX16, SMAD2, ARFGEF2, ANAPC7, ILKAP, MAPK13, AP3B1, RAB23, VTI1A,
GNAI2, PPP2CA, COMMD3, CTNND1, EIF2B4, PIK3C2B, RAP1A, PPM1A, KLC1, TM9SF1, MAPRE1, TBC1D10B, NSF, COPE, CALM1, CDK1, STAT5A, SEC61G, LGMN, PRKAG1, VIPAS39, SNAPIN, ARL1, PIK3R1, GSK3B,
EXOC6, IQGAP2, TGFBRAP1, EIF2B1, VPS26A, BCAP31, STXBP3, VPS4B, SNX2, PTPN9, CDK11A, SELENBP1, EHD1, PPP5C, ATP6V0D1, RABL2A, DYNC1I2, ARL8A, MYO6, ANXA7, NEK9, VPS33B, SCFD1, CDC23, MOB1B,
VAMP3, HAUS3, SCYL1, LGR5, PSAP, CSNK2A2, TRIM28, SEPTIN7, ARFGEF1, HLA-B, HOOK2, ARHGAP35, COPG1, ATP6V0C, RAB25, VPS29, PTPN1, CTNNB1, CHMP1B, EPS8L2, GOPC, DST, OXSR1, CADPS2, PPM1B,
DTNBP1, RHEB, SPTBN1, SMC1A, KHDRBS1, NUDC, EPS8L3, PPP2R1B, VPS4A, COPB2, MYOF, SEC23A, CDC42BPB, STX18, FERMT1, TBC1D9B, SEPTIN8, IQGAP3, ANXA5, ABR, CTSA, RALA, SEC61B, SNX8, SLC25A33,
ATP6V1C1, SNX3, NAGLU, STAM, SEC31A, CHD3, PDS5B, STEAP3, VPS36, RPS6KA4, RIF1, TXLNG, PIP5K1A, TFRC, EXOC3, RASL11A, AP2M1, HIP1, RAB8A, SNX14, ATG7, RABL6, HOOK1, TJP2, SH3GLB2,
AP2A2, RAB1A, LRP10, EPS8, BLOC1S1, CHMP6, PPP1CB, RB1, BAZ1B, NRBP1, SNX1, ATG3, NEK6, HTT, TXLNA, VAC14, BLOC1S2, RAB7A, PHB1, GPRC5A, STX3, MAPKAPK2, SCAMP3, PPT1, RAB2A,
HLA-C, CDC42SE2, RAB20, RAB18, SNX5, HAUS1, GAPVD1, STX5, RPS6KA1, EXOC1, PHB2, AP1M2, SEPTIN9, SCP2, GNA11, EIF2B3, TJP1, MVP, TBC1D1, JAK1, ARHGEF2, CHP1, SNX13, CLPB, BET1,
ANXA3, CIB1, SYNJ2BP, NRAS, ARHGAP18, RAB14, CKAP5, KIF1A, DUSP3, ARF6, DOCK6, WDFY3, PTP4A1, GNAI1, USH1C, COG4, TSC1, AGK, GADD45GIP1, TNFAIP8, GLYR1, GAA, GOLPH3, RAB3GAP2, STXBP2,
PLEKHA5, ZWILCH, STAT1, CACYBP, LIN7C, PPP1R9B, TBC1D17, SH3GLB1, TSG101, STARD7, AHNAK, DGKK, ERLIN2, OSBPL11, SEL1L, ARF4, PIK3R4, LAMP1, HSPA1B, RABEP1, GOSR1, TAGLN2, ATP6V1C2, STX17, SNAP29,
PCYOX1, SEPTIN2, ARF1, NEDD1, PLS1, FGD4, RAP2B, ARL15, AP3M1, SNX17, SEC61A1, ACOT11, ARL6IP1, RAB10, VPS35, CHD4, DCTN2

Gene set: GOSR2
golgi SNAP receptor complex member 2. This gene encodes a trafficking membrane protein which transports proteins among the medial- and trans-Golgi compartments. Due to its chromosomal location and trafficking function, this gene may be involved in familial essential hypertension. Three transcript variants encoding three different isoforms have been found for this gene. [provided by RefSeq, Jul 2008] (NCBI Entrez Gene Database, 9570)
Link: http://www.ncbi.nlm.nih.gov/gene/9570
